Organism: Rattus norvegicus
Source: Rat Genome Database disease ontology annotations
Evidence codes: IMP mutant phenotype; ISO sequence orthology

Genes annotated directly (40):
- Ada (adenosine deaminase): ISO from ClinVar PMID:16825284; ISO PMID:8227344
- Ak2 (adenylate kinase 2): ISO from CTD PMID:19043416; ISO from ClinVar PMID:34814161
- Cd247 (Cd247 molecule): ISO from ClinVar PMID:17170122
- Cd3d (CD3 delta subunit of T-cell receptor complex): ISO PMID:14602880; ISO from CTD PMID:15546002; ISO from ClinVar PMID:17576681
- Cd3e (CD3 epsilon subunit of T-cell receptor complex): ISO from CTD PMID:15546002; ISO from ClinVar PMID:15546002
- Cd3g (CD3 gamma subunit of T-cell receptor complex): ISO from ClinVar PMID:1635567
- Chd7 (chromodomain helicase DNA binding protein 7): ISO from ClinVar PMID:25741868
- Ciita (class II, major histocompatibility complex, transactivator): ISO from ClinVar PMID:28492532
- Clcn5 (Cl-/H+ antiporter 5): ISO from ClinVar PMID:25741868
- Dclre1c (DNA cross-link repair 1C): ISO from ClinVar PMID:11336668 | susceptibility, ISO PMID:11336668
- Dock8 (dedicator of cytokinesis 8): ISO from ClinVar PMID:14722525
- Epo (erythropoietin): ISO PMID:19826948
- Il2 (interleukin 2): ISO PMID:2342538
- Il2rg (interleukin 2 receptor subunit gamma): ISO from ClinVar PMID:17576681; ISO PMID:7557965
- Il7r (interleukin 7 receptor): ISO from ClinVar PMID:15661025; ISO PMID:9843216
- Inpp5d (inositol polyphosphate-5-phosphatase D): ISO from ClinVar PMID:25741868
- Jak3 (Janus kinase 3): ISO from ClinVar PMID:10900158; ISO from CTD PMID:15220007 | treatment, ISO PMID:9427607
- Kdm2b (lysine demethylase 2B): ISO from ClinVar PMID:25741868
- Lck (LCK proto-oncogene, Src family tyrosine kinase): ISO from ClinVar PMID:27748010
- Lig4 (DNA ligase 4): ISO from ClinVar PMID:28492532
- Mthfd1 (methylenetetrahydrofolate dehydrogenase, cyclohydrolase and formyltetrahydrofolate synthetase 1): ISO from ClinVar PMID:21813566
- Myh7 (myosin heavy chain 7): ISO from ClinVar PMID:10521296
- Myoc (myocilin): ISO from ClinVar PMID:10545602
- Naa10 (N(alpha)-acetyltransferase 10, NatA catalytic subunit): ISO from ClinVar PMID:25741868
- Nhej1 (nonhomologous end-joining factor 1): ISO from ClinVar PMID:16439204
- Pgm3 (phosphoglucomutase 3): ISO from ClinVar PMID:17548465
- Pnp (purine nucleoside phosphorylase): ISO from ClinVar PMID:1384322
- Prkdc (protein kinase, DNA-activated, catalytic subunit): IMP PMID:22981234; ISO PMID:9122213
- Ptprc (protein tyrosine phosphatase, receptor type, C): ISO from ClinVar; ISO PMID:11145714
- Rac2 (Rac family small GTPase 2): ISO from ClinVar PMID:25741868
- Rag1 (recombination activating 1): IMP PMID:23136839; IMP PMID:23150522; ISO from ClinVar PMID:10891452; 2 more
- Rag1<em1Ang>: IMP PMID:23150522
- Rag1<em1Ztm>: IMP PMID:23136839
- Rag2 (recombination activating 2): IMP PMID:30206106; ISO from ClinVar PMID:10777560; ISO PMID:8810255
- Rfx5 (regulatory factor X5): ISO from ClinVar PMID:10079298; ISO PMID:7744245; ISO PMID:9401005
- Rfxank (regulatory factor X-associated ankyrin-containing protein): ISO PMID:12618906
- Tapbp (TAP binding protein): ISO PMID:12149238
- Tfrc (transferrin receptor): ISO from CTD PMID:26642240
- Vdac2 (voltage-dependent anion channel 2): ISO from ClinVar PMID:25741868
- Zap70 (zeta chain of T cell receptor associated protein kinase 70): ISO from ClinVar PMID:27759478; ISO PMID:8124727; ISO from CTD PMID:8202713

Genes annotated directly: ISO from ClinVar (5):
- Stk4 (serine/threonine kinase 4)
- Ikbkb (inhibitor of nuclear factor kappa B kinase subunit beta)
- Coro1a (coronin 1A)
- Foxn1 (forkhead box N1)
- Malt1 (MALT1 paracaspase)

Further genes annotated to more specific terms (22):
Kif7, Orai1, Card11, Ctps1, Stim1, Tap2, Arid1b, Sall4, Rfxap, Il2rg<em2Kyo>, Txndc15, Rhoh, Aldh4a1, Extl3, Nbn, Pibf1, Il2rg<em1Kyo>, Bcl11b, Mcee, Psmb10, Acvrl1, Tap1

Disease: severe combined immunodeficiency
A combined T cell and B cell immunodeficiency that is caused by a defect in infection-fighting immune cells resulting in individuals with non-functional immune systems.
Identifier: DOID:627
Synonyms: Bare Lymphocyte Syndrome; bare lymphocyte syndromes; combined T and B cell inborn immunodeficiency; familial reticuloendothelioses; Familial Reticuloendotheliosis; SCID
Parent terms: is a combined immunodeficiency; is a Infant, Newborn, Diseases; is a DNA Repair-Deficiency Disorders
Child terms with annotated genes: MHC class I deficiency (3); Omenn syndrome (3); recombinase activating gene 1 deficiency (1); recombinase activating gene 2 deficiency (1); X-linked severe combined immunodeficiency (3); CD3epsilon deficiency (1); coronin-1A deficiency (3); reticular dysgenesis (1); T-cell immunodeficiency, congenital alopecia, and nail dystrophy (1); severe combined immunodeficiency 105 (1); immunodeficiency 121 (1); severe combined immunodeficiency 124 (1); severe combined immunodeficiency with sensitivity to ionizing radiation (3); severe combined immunodeficiency, autosomal recessive, T cell-negative, B cell-negative, NK cell-positive (8); severe combined immunodeficiency 104 (5); immunodeficiency 22 (1); immunodeficiency 24 (1); immunodeficiency 48 (1); immunodeficiency 11A (1); immunodeficiency 15B (1); immunodeficiency 26 (1); immunodeficiency 10 (1); immunodeficiency 19 (1); immunodeficiency 9 (1); immunodeficiency 49 (1); adenosine deaminase deficiency (5); MHC class II deficiency (6); T-Cell Immunodeficiency, Recurrent Infections, and Autoimmunity with or without Cardiac Malformations (1); Immunoskeletal Dysplasia with Neurodevelopmental Abnormalities (1); Short-Limb Skeletal Dysplasia with Severe Combined Immunodeficiency (1); Severe Combined Immunodeficiency, Autosomal Recessive, T Cell-Negative, B Cell-Positive, NK Cell-Negative (1)
